Organism: Homo sapiens
Source: Harmonizome dataset DISEASES Text-mining Gene-Disease Association Evidence Scores
Set type: disease
Association: gene-disease associations from automated text-mining of biomedical literature
Measurement: association by text-mining

Genes (264):
GNRH1 ANOS1 PROKR2 SHBG PROK2 GNRHR KISS1R FGFR1 PRL IGF1 CHD7 FGF8 NSMF NR0B1 TAC3 TRH LEP AR PDE5A POMC PROP1 TACR3 STS FSHR HS6ST1
BGLAP KLK3 INS DCAF17 INSL3 KISS1 AMH GHRH SRY SULT2A1 KRTAP9-3 BBS1 OTUD4 RNF216 OTUD4P1 SLC29A3 PTH HESX1 CTDP1 HFE LHCGR FLRT3 TTC8 PCSK1 BBS4
BBS12 BBS10 CYP17A1 SHOX FTL FTH1 SEM1 VCX2 LHB SLC10A7 FSHB GALT HJV VCX3A CALCA IHH BBS7 STUB1 CRH BBS5 NHLH2 ALMS1 GHRL NDN SEMA3A
TF SPAG5 PSMC3IP LEPR BBS2 IGFBP3 IL17RD SNRPN VCX RAB3GAP1 FGF17 NLGN4X STAR GOLGA8F GOLGA8EP GOLGA8G LSM6 NIPA2 EBF2 SPRY4 PTER VCX3B HELQ WHAMMP3 ARSL
ESR1 LHX3 MIB2 RBM28 AIRE TFR2 ALB WHAMM ALPL SETDB1 TWNK ALPG ALPP PHF6 FTHL17 SYNE2 NR5A1 NPY CUL4B SST TSHZ1 NKX2-6 NPFFR1 NPAP1 PLPP1
FEZF1 YIPF7 POLG2 RAB3GAP2 SLC40A1 CRP GK APPL1 HAMP KL SIM1 CYFIP1 NDP UMODL1 GH1 ARID4B RXFP2 IL1RAPL1 PYY ZFY DUSP6 XG USP26 HSD3B1 JMY
GDF6 EXOC7 FN1 GALK1 RAB33A RPRM DMRT2 ST13 CMC4 ARL6 BICC1 SRD5A1 PSMC3 CEP290 SERPINA6 DAZL SNRPE ALX4 POLR3B HSD3B2 FGF23 TBX19 SLC25A4 PRDM9 PIWIL4
KIFC3 ZNF274 RIN2 CARTPT IGFBP4 IGSF1 TRPC6 CYP21A2 TNFRSF11B ENC1 MKRN3 ETF1 PMM1 PLK4 TSGA10 CNBP ALX3 RPS4Y1 POLG POLR3A AGO2 DLX5 NHEJ1 TSPY1 FANCM
ALX1 CD4 TNFSF11 TMPO CALCR DDX4 NPS ACSBG1 SOX3 GABRG3 FMR1 FGFR2 NCEH1 PREPL OXT FOXL2 PSG5 AVP TSPY3 TSPY10 EMX1 SNRPD2 CYP19A1 SOX10 RAB18
IGFBP1 HSD17B1P1 ADGRV1 CPE GCG SIL1 MPLKIP FGF1 SDCCAG8 AZU1 UTF1 WT1 GCM1 ROCK2 PMM2 CASR CBX3 OTX2 SOX2 GBA2 ROBO3 DMPK MCM8 WFS1 SEMA7A
AMELY GPR143 EMX2 AMELX PROK1 BMP5 SPRY2 SEMA3F SPTA1 CKAP5 LIN28B CHD1L ANK1 GZMM

Gene list: hypogonadism
A gonadal disease that is characterized by diminished functional activity of the gonads. (Human Disease Ontology, DOID_1924)
